# RP11-398K22.12

Organism: Homo sapiens
Source: miEAA, NPInter mature

microRNAs (1):
hsa-miR-106a-3p
